GO term: uridine kinase activity
Species: Canis lupus familiaris
Database: Gene Ontology annotations
Description: Catalysis of the reaction: ATP + uridine = ADP + UMP.
Identifier: GO:0004849
Synonyms: uridine phosphokinase activity
Parent terms: is a nucleoside kinase activity
Aspect: molecular function
Evidence codes: IBA biological aspect of ancestor; IEA electronic annotation

Genes annotated directly (3):
- UCK1 (uridine-cytidine kinase 1): enables, IEA; IBA
- UCK2 (uridine-cytidine kinase 2): enables, IEA; IBA
- UCKL1 (uridine-cytidine kinase 1 like 1): enables, IEA; IBA
